# cell migration in diencephalon

Organism: Macaca mulatta
Source: Gene Ontology annotations
Aspect: biological process
Evidence codes: IEA electronic annotation

The orderly movement of a cell that will reside in the diencephalon.

Genes annotated directly (1):
- FOXB1 (forkhead box B1): involved in, IEA

Identifier: GO:0061381
Parent terms: is a forebrain cell migration; part of diencephalon development
